Organism: Homo sapiens
Source: miEAA, miRWalk GO mature

microRNAs (74):
hsa-let-7a-5p, hsa-let-7b-5p, hsa-let-7i-5p, hsa-miR-1-3p, hsa-miR-100-5p, hsa-miR-101-3p, hsa-miR-103a-3p, hsa-miR-107, hsa-miR-10a-5p, hsa-miR-1180-3p, hsa-miR-122-5p, hsa-miR-1226-3p, hsa-miR-1229-3p, hsa-miR-124-3p, hsa-miR-125a-5p, hsa-miR-128-3p, hsa-miR-1301-3p, hsa-miR-130b-3p, hsa-miR-132-3p, hsa-miR-142-3p, hsa-miR-148b-3p, hsa-miR-151a-5p, hsa-miR-155-5p, hsa-miR-15a-5p, hsa-miR-15b-5p,
hsa-miR-16-5p, hsa-miR-181d-5p, hsa-miR-182-5p, hsa-miR-183-5p, hsa-miR-186-5p, hsa-miR-18a-3p, hsa-miR-192-5p, hsa-miR-193b-3p, hsa-miR-197-3p, hsa-miR-19b-3p, hsa-miR-21-5p, hsa-miR-215-5p, hsa-miR-22-3p, hsa-miR-221-3p, hsa-miR-23b-3p, hsa-miR-24-3p, hsa-miR-26b-5p, hsa-miR-27b-3p, hsa-miR-28-3p, hsa-miR-28-5p, hsa-miR-30b-5p, hsa-miR-30c-5p, hsa-miR-32-5p, hsa-miR-320b, hsa-miR-324-5p,
hsa-miR-328-3p, hsa-miR-331-3p, hsa-miR-335-5p, hsa-miR-33a-5p, hsa-miR-340-5p, hsa-miR-34a-5p, hsa-miR-375-3p, hsa-miR-376a-5p, hsa-miR-423-5p, hsa-miR-424-5p, hsa-miR-454-3p, hsa-miR-455-3p, hsa-miR-484, hsa-miR-652-3p, hsa-miR-7-5p, hsa-miR-744-5p, hsa-miR-877-3p, hsa-miR-9-5p, hsa-miR-92a-3p, hsa-miR-93-5p, hsa-miR-935, hsa-miR-95-3p, hsa-miR-96-5p, hsa-miR-98-5p

microRNA set: GO0035091 phosphatidylinositol binding
